polyamine:proton antiporter activity
Mus musculus, Gene Ontology annotations

Enables the transfer of a solute or solutes from one side of a membrane to the other according to the reaction: H+(out) + polyamine(in) = H+(in) + polyamine(out).

Identifier: GO:0015312
Synonyms: polyamine:hydrogen antiporter activity
Parent terms: is a proton transmembrane transporter activity; is a polyamine transmembrane transporter activity; is a antiporter activity
Aspect: molecular function
Evidence codes: ISS sequence or structural similarity

Genes annotated directly (1):
- Slc18b1 (solute carrier family 18, subfamily B, member 1): enables, ISS
